# interleukin-28 receptor binding

Organism: Macaca mulatta
Source: Gene Ontology annotations
Aspect: molecular function
Evidence codes: IEA electronic annotation

Binding to an interleukin-28 receptor.

Genes annotated directly (1):
- IFNL1 (interferon lambda 1): enables, IEA

Identifier: GO:0032003
Parent terms: is a cytokine receptor binding
